CA3 pyramidal cell dendrite (GO:0097442)
Mus musculus, miEAA, GO Annotations indirect mature

microRNAs (13):
mmu-miR-181a-5p, mmu-miR-26a-5p, mmu-miR-369-3p, mmu-miR-136-5p, mmu-miR-362-5p, mmu-miR-200c-3p, mmu-miR-200b-3p, mmu-miR-374b-5p, mmu-miR-539-5p, mmu-miR-17-5p, mmu-miR-297a-5p, mmu-miR-429-3p, mmu-miR-758-3p
